Structure: presumptive metathorax structures from metathoracic leg disc
Species: Drosophila melanogaster
Database: Alliance of Genome Resources curated wild-type expression
Description: Region of the metathoracic leg disc that will develop into part of the katepimeron and the metathoracic episternum.
Identifier: FBbt:00110781
Synonyms: Th3
Parent terms: is a anlage; part of metathoracic leg disc

Genes expressed here (2):
- bab1 (bric a brac 1): (wandering third instar larval stage, in situ reporter) PMID:12324949
- phtm (phantom): (wandering third instar larval stage, in situ reporter) PMID:16182527
